# abnormal homeostasis

Organism: Mus musculus
Source: Mouse Genome Informatics, Mammalian Phenotype annotations of single-gene genotypes
Further genes annotated only to more specific terms: 6289

anomaly in the processes involved in the maintenance of an internal equilibrium of various functions and chemical or protein composition of the fluids and tissues

Genes whose perturbation gives this phenotype (76):
- Tbc1d1 (TBC1 domain family, member 1): Tbc1d1<Gt(E140H06)Wrst>/Tbc1d1<Gt(E140H06)Wrst> PMID:23892475
- Opn3 (opsin 3): Opn3<tm2b(EUCOMM)Wtsi>/Opn3<tm2b(EUCOMM)Wtsi> PMID:31968245
- Pi16 (peptidase inhibitor 16): Pi16<tm1.2Engl>/Pi16<tm1.2Engl> PMID:27539859
- Ackr1 (atypical chemokine receptor 1): Ackr1<tm1Skmz>/Ackr1<tm1Skmz> PMID:12646177
- Il6 (interleukin 6): Il6<tm1Kopf>/Il6<tm1Kopf> PMID:14988384
- Degs1 (delta 4-desaturase, sphingolipid 1): Degs1<Gt(OST368559)Lex>/Degs1<Gt(OST368559)Lex> PMID:17339025
- Aldh1l1 (aldehyde dehydrogenase 1 family, member L1): Aldh1l1<tm1a(KOMP)Wtsi>/Aldh1l1<tm1a(KOMP)Wtsi> PMID:31624291
- cri (cribriform degeneration): cri/cri
- Lmtk3 (lemur tyrosine kinase 3): Lmtk3<tm1Tya>/Lmtk3<tm1Tya> PMID:24760852
- Adamts2 (ADAM metallopeptidase with thrombospondin type 1 motif 2): Adamts2<tm1Prc>/Adamts2<tm1Prc> PMID:29649548
- hem6: hem6/hem6 PMID:18780836
- Slc2a8 (solute carrier family 2, (facilitated glucose transporter), member 8): Slc2a8<tm1Khm>/Slc2a8<tm1Khm> PMID:22822162
- Cltrn (collectrin, amino acid transport regulator): Cltrn<tm1.1Pngr>/Cltrn<tm1.1Pngr> PMID:17167413
- Foxp3 (forkhead box P3): Foxp3<sf>/Y PMID:19661482
- Pcdh15 (protocadherin 15): Pcdh15<em1Zma>/Pcdh15<em1Zma> PMID:34751129
- Cav1 (caveolin 1, caveolae protein): Cav1<tm1Mls>/Cav1<tm1Mls> PMID:16501011; Cav1<tm1Mls>/Cav1<tm1Mls> PMID:22326219
- Arg1 (arginase, liver): Arg1<tm1Rki>/Arg1<tm1Rki> PMID:12052859
- Zbtb22 (zinc finger and BTB domain containing 22): Zbtb22<em1Yga>/Zbtb22<em1Yga> PMID:37154299
- Asgr2 (asialoglycoprotein receptor 2): Asgr2<tm1Her>/Asgr2<tm1Her> PMID:7961705; Asgr2<tm1Her>/Asgr2<+> PMID:7961705
- Slc39a8 (solute carrier family 39 (metal ion transporter), member 8): Slc39a8<tm1.1Brvo>/Slc39a8<tm1.1Brvo> PMID:35784893
- Ace (angiotensin I converting enzyme): Ace<tm8Keb>/Ace<tm8Keb> PMID:18158355
- Bco2 (beta-carotene oxygenase 2): Bco2<tm1Dnp>/Bco2<tm1Dnp> PMID:20962153
- Otc (ornithine transcarbamylase): Otc<spf-ash>/Y PMID:7827141
- Pdyn (prodynorphin): Pdyn<tm1(cre)Czer>/Pdyn<tm1(cre)Czer> PMID:17456788
- Alkbh7 (alkB homolog 7): Alkbh7<tm1.1Klng>/Alkbh7<tm1.1Klng> PMID:32795389
- Arid1b (AT-rich interaction domain 1B): Arid1b<em1Hzhu>/Arid1b<+> PMID:28695822
- Crtc1 (CREB regulated transcription coactivator 1): Crtc1<Gt(XK522)Byg>/Crtc1<Gt(XK522)Byg> PMID:22592058
- Ins2 (insulin II): Ins2<em#Arak>/Ins2<+> PMID:32699230
- Ogt (O-linked N-acetylglucosamine (GlcNAc) transferase (UDP-N-acetylglucosamine:polypeptide-N-acetylglucosaminyl transferase)): Ogt<em1Dvaa>/Y PMID:38566589
- Tpi1 (triosephosphate isomerase 1): Tpi1<rbc19>/Tpi1<rbc19> PMID:29720471
- Comt (catechol-O-methyltransferase): Comt<tm1Kara>/Comt<tm1Kara> PMID:18469803
- Cnot6l (CCR4-NOT transcription complex, subunit 6-like): Cnot6l<tm1Tya>/Cnot6l<tm1Tya> PMID:30926667
- Il10 (interleukin 10): Il10<tm1Cgn>/Il10<tm1Cgn> PMID:16709607
- Mgat5 (mannoside acetylglucosaminyltransferase 5): Mgat5<tm1Jwd>/Mgat5<tm1Jwd> PMID:22715095
- Maf1 (MAF1 homolog, negative regulator of RNA polymerase III): Maf1<tm1.1Lnh>/Maf1<tm1.1Lnh> PMID:25934505
- Pigr (polymeric immunoglobulin receptor): Pigr<tm1Fejo>/Pigr<tm1Fejo> PMID:10510081
- Sik3 (SIK family kinase 3): Sik3<tm1Htake>/Sik3<tm1Htake> PMID:22662228
- Mgat5b (mannoside acetylglucosaminyltransferase 5, isoenzyme B): Mgat5b<tm1.1Itl>/Mgat5b<tm1.1Itl> PMID:22715095
- Cyp2b10 (cytochrome P450, family 2, subfamily b, polypeptide 10): Cyp2b10<tm1a(KOMP)Wtsi>/Cyp2b10<tm1a(KOMP)Wtsi> PMID:36224745
- Slc19a1 (solute carrier family 19 (folate transporter), member 1): Slc19a1<tm1Rsc>/Slc19a1<+> PMID:15705887
- Snord116 (small nucleolar RNA, C/D box 116 cluster): Snord116<tm1.1Uta>/Snord116<+>
- Cd36 (CD36 molecule): Cd36<tm1Mfe>/Cd36<tm1Mfe> PMID:17507371
- Adck2 (aarF domain containing kinase 2): Adck2<tm1(KOMP)Vlcg>/Adck2<+> PMID:31480808
- Mbd2 (methyl-CpG binding domain protein 2): Mbd2<tm1Bh>/Mbd2<tm1Bh> PMID:34420035
- Kmo (kynurenine 3-monooxygenase): Kmo<tm1.2Pjmi>/Kmo<tm1.2Pjmi> PMID:24189070
- G6pc1 (glucose-6-phosphatase catalytic subunit 1): G6pc1<em1Jyc>/G6pc1<em1Jyc> PMID:33359667
- Slc5a3 (solute carrier family 5 (inositol transporters), member 3): Slc5a3<tm1Gtb>/Slc5a3<tm1Gtb> PMID:12582158; Slc5a3<tm1Gtb>/Slc5a3<+> PMID:12582158
- Abcg2 (ATP binding cassette subfamily G member 2 (Junior blood group)): Abcg2<tm1Ahs>/Abcg2<tm1Ahs> PMID:22473008
- Tgfb1 (transforming growth factor, beta 1): Tgfb1<tm1Mki>/Tgfb1<tm1Mki> PMID:23503843
- Pygl (liver glycogen phosphorylase): Pygl<tm1a(KOMP)Wtsi>/Pygl<tm1a(KOMP)Wtsi> PMID:31701076
- Man2b1 (mannosidase 2, alpha B1): Man2b1<tm1Psa>/Man2b1<tm1Psa> PMID:10400983
- Ciart (circadian associated repressor of transcription): Ciart<tm1e(KOMP)Wtsi>/Ciart<tm1e(KOMP)Wtsi> PMID:24385426
- Slc25a32 (solute carrier family 25, member 32): Slc25a32<em3Liliu>/Slc25a32<em3Liliu> PMID:35727412
- Slc37a4 (solute carrier family 37 (glucose-6-phosphate transporter), member 4): Slc37a4<tm1Jyc>/Slc37a4<tm1Jyc> PMID:12925567
- Sirt5 (sirtuin 5): Sirt5<tm1.1Ics>/Sirt5<tm1.1Ics> PMID:22076378
- Qdpr (quinoid dihydropteridine reductase): Qdpr<tm1Lex>/Qdpr<tm1Lex> PMID:25240194
- Wwox (WW domain-containing oxidoreductase): Wwox<tm1Ria>/Wwox<tm1Ria> PMID:18974271
- Adar (adenosine deaminase, RNA-specific): Adar<em1Stsn>/Adar<tm1Olds> PMID:34343497
- skc38: skc38/skc38
- Cluh (clustered mitochondria homolog): Cluh<tm1.2Eir>/Cluh<tm1.2Eir> PMID:28188211
- skc37: skc37/skc37
- Pxmp4 (peroxisomal membrane protein 4): Pxmp4<em1Jwjk>/Pxmp4<em1Jwjk> PMID:35169201
- Gm15441 (predicted gene 15441): Gm15441<em1Gonz>/Gm15441<em1Gonz> PMID:33203882
- Egr1 (early growth response 1): Egr1<tm1Jmi>/Egr1<tm1Jmi> PMID:15940638
- Galk1 (galactokinase 1): Galk1<tm1Stb>/Galk1<tm1Stb> PMID:10915771
- Nos2 (nitric oxide synthase 2, inducible): Nos2<tm1Mrl>/Nos2<tm1Mrl> PMID:9886418
- Tm7sf2 (transmembrane 7 superfamily member 2): Tm7sf2<tm1Fdp>/Tm7sf2<tm1Fdp> PMID:17403717
- Pcmt1 (protein-L-isoaspartate (D-aspartate) O-methyltransferase 1): Pcmt1<tm1Scl>/Pcmt1<tm1Scl> PMID:9177182
- Bcat2 (branched chain aminotransferase 2, mitochondrial): Bcat2<tm1.2Clyn>/Bcat2<tm1.2Clyn> PMID:17767905
- oed (edematous): oed/oed PMID:173621
- Ca5a (carbonic anhydrase 5A): Car5a<tm1Sly>/Car5a<tm1Sly> PMID:23589845
- Cnnm2 (cyclin M2): Cnnm2<tm1.1Hmik>/Cnnm2<+> PMID:28033128
- Slc6a19 (solute carrier family 6 (neurotransmitter transporter), member 19): Slc6a19<bucp>/Slc6a19<bucp>
- Adk (adenosine kinase): Adk<tm1Bois>/Adk<tm1Bois> PMID:11997462
- Pnpla2 (patatin-like phospholipase domain containing 2): Pnpla2<tm1Rze>/Pnpla2<tm1Rze> PMID:16675698
- Abcc1 (ATP-binding cassette, sub-family C member 1): Abcc1<tm1Acs>/Abcc1<tm1Acs> PMID:9393741

Identifier: MP:0001764
Synonyms: abnormal homeostatic process; homeostasis abnormalities
Parent terms: is a homeostasis/metabolism phenotype
Child terms with annotated genes: abnormal ion homeostasis (1262); abnormal body temperature homeostasis (51); abnormal fluid regulation (873); photosensitivity (9); abnormal glucose homeostasis (1802); abnormal lipid homeostasis (1693); abnormal histamine physiology (8); abnormal gas homeostasis (590); abnormal hormone level (1037); abnormal galactose homeostasis (1); abnormal vitamin homeostasis (66); abnormal pH regulation (44); abnormal enzyme/coenzyme level (1461); abnormal amino acid level (567); abnormal energy homeostasis (303); abnormal body temperature (135); abnormal mineral homeostasis (1106); phototoxicity (3); abnormal protein level (2322); abnormal blood homeostasis (4962); abnormal urine homeostasis (476); abnormal lipoprotein level (567); abnormal adaptive thermogenesis (97); abnormal glycosaminoglycan level (23); abnormal catecholamine level (143); abnormal porphyrin level (15); abnormal cellular ATP level (18); abnormal response to leptin (11); abnormal susceptibility to non-insulin-dependent diabetes (7); abnormal amino acid derivative level (118); abnormal ammonia homeostasis (21); ketosis (40)
